# ocular albinism with sensorineural deafness

Organism: Caenorhabditis elegans
Source: Alliance of Genome Resources disease annotations
Evidence codes: IEA electronic annotation

An ocular albinism that is characterized by deafness and vestibular dysfunction and has material basis in digenic inheritance of a mutation in the transcription factor gene MITF on chromosome 3p13 and in the tyrosinase TYR gene on chromosome 11q14.3 that MITF regulates.

Associated genes (1):
- hlh-30 (Helix-loop-helix protein 30): implicated via orthology, IEA based on Mitf (Mmu)

Identifier: DOID:0090100
Synonyms: autosomal recessive Waardenburg syndrome type 2, with ocular albinism; autosomal recessive Waardenburg syndrome type II, with ocular albinism; deafness and ocular albinism; digenic Waardenburg syndrome/albinism; digenic Waardenburg syndrome/ocular albinism; digenic Waardenburg syndrome type 2A with ocular albinism
Parent terms: is a ocular albinism 1; is a autosomal dominant disease; is a digenic disease; is a sensorineural hearing loss
